Compounds and their targets, DGIdb
Organism: Homo sapiens

LASSBIO-123: RAB9A (DTC); NPC1 (DTC)
3,6-DIPHENYL-[1,2,4,5]TETRAZINE: RAB9A (DTC); NPC1 (DTC)
DNDI1417215: RAB9A (DTC); NPC1 (DTC); ATAD5 (DTC)
1,2-DIMETHOXY-ANTHRAQUINONE: RAB9A (DTC); NPC1 (DTC); ATAD5 (DTC)
ILEPCIMIDE: RAB9A (DTC); NPC1 (DTC); BRCA1 (DTC)
TCMDC-125321: RAB9A (DTC); NPC1 (DTC); PLK1 (DTC)
BENZOIC ACID: RAB9A (TTD); DAO (DTC)
TCMDC-124310: RAC1 (DTC)
NSC 23766: RAC1 (DTC)
ZU-0073945: RAC1 (DTC); CDC42 (DTC)
PHENIDONE: RACGAP1 (DTC)
LASSBIO-1182: RACGAP1 (DTC)
XAMOTEROL FUMARATE: RACGAP1 (DTC)
PINORESINOL: RACGAP1 (DTC)
BENZOTHIAZOLE-2,6-DIAMINE: RACGAP1 (DTC)
SJ000264145: RACGAP1 (DTC)
BENZIDINE: RACGAP1 (DTC)
4-(N,NDIMETHYLAMINO)BENZALDOXIME: RACGAP1 (DTC)
LASSBIO-1183: RACGAP1 (DTC)
7-HYDROXYCHLORPROMAZINE: RACGAP1 (DTC); CYP2D6 (DTC)
clopidogrel thiol metabolite H4: RAD18 (PharmGKB)
2 inhibitor: RAD50 (CGI); ATM (CGI)
CHK1: RAD50 (CGI); ATM (CGI)
CHECKPOINT KINASE INHIBITOR AZD7762: RAD50 (CIViC)
JATRORRHIZINE: RAD52 (DTC)
PALMATINE CHLORIDE: RAD52 (DTC)
5-(N,N-DIMETHYL)AMILORIDE HYDROCHLORIDE: RAD52 (DTC)
GNF-PF-3176: RAD52 (DTC)
DNDI1395216: RAD52 (DTC)
GNF-PF-4674: RAD52 (DTC); EHMT2 (DTC); POLB (DTC)
GNF-PF-1241: RAD52 (DTC); FEN1 (DTC); GMNN (DTC)
TCMDC-124495: RAD52 (DTC); GLP1R (DTC); UBE2N (DTC)
JNJ-5207852: RAD52 (DTC); HRH3 (inhibitor; GuideToPharmacology)
SJ000116228: RAD52 (DTC); HSD17B10 (DTC)
GNF-PF-3736: RAD52 (DTC); SMARCA2 (DTC); KDM4E (DTC)
DNDI1417502: RAD54L (DTC)
SJ000174085: RAD54L (DTC)
CHLOROQUINE-PYROLIDINYL: RAD54L (DTC)
SJ000279636: RAD54L (DTC)
GNF-PF-2873: RAD54L (DTC)
